Organism: Rattus norvegicus
Source: Rat Genome Database disease ontology annotations
Evidence codes: ISO sequence orthology

Genes annotated directly (1):
- Kcnma1 (potassium calcium-activated channel subfamily M alpha 1): ISO from OMIM; ISO from ClinVar PMID:25741868

Disease: cerebellar atrophy, developmental delay, and seizures
An autosomal recessive intellectual developmental disorder characterized by cerebellar atrophy, seizures, and severe developmental delay, including the inability to walk and speech limited to a few words only, that has material basis in homozygous mutation in the KCNMA1 gene on chromosome 10q22.
Identifier: DOID:0070740
Synonyms: CADEDS
Parent terms: is a autosomal recessive intellectual developmental disorder; is a epilepsy; is a Developmental Disabilities; is a primary cerebellar degeneration
